Organism: Homo sapiens
Source: Gene Ontology annotations
Aspect: biological process
Evidence codes: IEA electronic annotation; ISS sequence or structural similarity

Genes annotated directly (1):
- SPATA7 (spermatogenesis associated 7): involved in, ISS; IEA

GO term: protein localization to photoreceptor connecting cilium
A process in which a protein is transported to, or maintained in, a location within a photoreceptor connecting cilium.
Identifier: GO:1903621
Synonyms: protein localisation in photoreceptor connecting cilium; protein localisation to photoreceptor connecting cilium; protein localization in photoreceptor connecting cilium
Parent terms: is a protein localization to non-motile cilium; is a protein localization to ciliary transition zone
